microRNA set: protein phosphatase 2A binding
Species: Homo sapiens
Database: miEAA, miRPathDB GO Molecular function mature

microRNAs (15):
- hsa-miR-106b-3p
- hsa-miR-125a-5p
- hsa-miR-125b-5p
- hsa-miR-126-3p
- hsa-miR-135a-5p
- hsa-miR-155-5p
- hsa-miR-184
- hsa-miR-185-5p
- hsa-miR-196b-5p
- hsa-miR-206
- hsa-miR-223-3p
- hsa-miR-324-5p
- hsa-miR-326
- hsa-miR-451a
- hsa-miR-708-5p
